GO term: delta1-pyrroline-5-carboxylate synthetase (NADP+) activity
Species: Mus musculus
Database: Gene Ontology annotations
Description: Catalysis of the reaction: ATP + H+ + L-glutamate + NADPH = ADP + L-glutamate 5-semialdehyde + NADP+ + phosphate.
Identifier: GO:0017084
Synonyms: D1-pyrroline-5-carboxylate synthetase activity
Parent terms: is a oxidoreductase activity, acting on the aldehyde or oxo group of donors, NAD or NADP as acceptor
Aspect: molecular function
Evidence codes: IDA direct assay

Genes annotated directly (1):
- Aldh18a1 (aldehyde dehydrogenase 18 family, member A1): enables, IDA (part of L-proline biosynthetic process) PMID:10037775; IDA (part of L-glutamate catabolic process) PMID:10037775
